# ornithine carbamoyltransferase deficiency

Organism: Mus musculus
Source: Alliance of Genome Resources disease annotations
Evidence codes: IEA electronic annotation; TAS traceable author statement

An urea cycle disorder that involves a mutated and ineffective form of the enzyme ornithine transcarbamylase.

Associated genes (2):
- Igfbp3 (insulin-like growth factor binding protein 3): marker via orthology, IEA based on IGFBP3 (Hsa)
- Otc (ornithine transcarbamylase): implicated via orthology, IEA based on ARG3 (Sce), OTC (Hsa), Otc (Rno) | implicated, TAS (Otc<spf-ash>) PMID:3162766; TAS (Otc<spf-ash>) PMID:16497529; TAS (Otc<spf>) PMID:1575747; 7 more

Identifier: DOID:9271
Synonyms: deficiency disease, ornithine carbamoyltransferase; deficiency of citrulline phosphorylase; Ornithine Transcarbamylase Deficiencies; Ornithine Transcarbamylase Deficiency; Ornithine Transcarbamylase Deficiency Disease; ORNITHINE TRANSCARBAMYLASE DEFICIENCY, HYPERAMMONEMIA DUE TO
Parent terms: is a X-linked monogenic disease; is a Hyperammonemia; is a urea cycle disorder
